ZNF655 (zinc finger protein 655)
Homo sapiens, ChEA3 tissue library, circulatory

Content: genes co-expressed with the factor in samples of this tissue

Co-expressed genes (300):
HLA-L, WDFY2, MYSM1, ZNF439, BCLAF3, CYB5R4, GOLGA2P5, ZNF44, CCDC91, OLA1P3, SPEF2, GPR155, MKLN1, PTGR2, ZNF154, LHFPL5, RP11-484L7.2, KIAA2012, HELB, DDHD1, B4GALNT2, TIGD1, DELEC1, STK3, TPTEP1,
CDKL5, SERPINA10, ZNF814, NOTCH2NLA, TEX9, AKR1B15, GK5, CCDC30, CAPS2, NPIPB4, WHAMMP3, ZNF233, VNN3P, KCNB1, NF1, CTD-2554C21.2, BCL6, FAM47E, ZEB2, BMS1P1, TTC34, CLEC4E, ZNF37A, INTS6, SHPRH,
AC073333.1, ADH4, PCNX4, IGFL4, SNX13, ZNF37BP, KLRD1, MBD5, RP11-9J18.1, PHC3, REV3L, RP11-153M7.3, C4BPB, ZDHHC17, TERF1, MALT1, TUT4, GALR1, SMG1, SPDYE5, ATXN7, ZNF549, CHP2, CCDC125, UNC80,
MON2, CFL1P1, KMT2C, KCNJ13, ASH1L, CCDC148, DYNAP, LASP1NB, ACSM2B, USP15, NPAP1, RP11-308D16.2, TMC2, AC092881.1, EPPIN, GLB1L3, N4BP2L2, MPV17L, FGF13, ZNF621, DMTF1, PFN1P2, PRDM5, AC024560.3, AL023806.1,
CFAP69, RP11-453N18.1, AP3B2, IRAK3, NXNL2, ZNF529, MAK, TRAPPC3L, FOXO3, RP11-203I2.2, TAS2R64P, STK33, ZNF605, IL1RAP, ZNF506, ASB4, USP45, ACSM2A, ZNF470, TET2, NPIPB5, ZNF283, CLN5, AL136097.1, RGMA,
CTD-2311M21.2, CARINH, SPATA6L, ERVW-1, CBLB, PDE6A, UBXN2B, ZNF441, OR11A1, ATP6AP1L, GABPB2, POLR1HASP, SHC4, PCDHA4, NUFIP2, MTO1, ACSBG1, OPRM1, GPR18, ADGRE2, DENND1B, SPDYE1, ZNF670-ZNF695, RP11-646I6.3, MAGI2,
CCDC122, RP11-124L9.2, EFCAB5, TMEM229B, FAM13B, LINC02898, DPY19L2P2, THAP6, ZNF519, SPDYE16, OR2A9P, EFCAB6, TPH2, RP11-226E21.4, RP11-33B1.1, C2orf81, MUC20, VMP1, CECR7, GCSAML, RP11-386I23.1, CLHC1, TMEM45A, BMPR1A, RP11-437B10.1,
TMEM161B, AP000769.1, ZBTB25, KLF8, POU5F2, NFX1, DYRK2, KYNU, ABHD12B, ZNF587B, SCAF11, TSHZ2, ASAH1, PLEKHA2, UTS2B, PUS7L, ZBTB37, SLC2A11, LYST, RPAP2, PPP5D1P, GPR82, MTRFR, AC008072.1, BLOC1S6,
C2orf92, CCDC66, GADL1, ZC3H11D, SLC25A36, AGO3, ATP10B, BRWD1, ACADSB, CYP46A1, DOCK11, FBXO25, TEX35, GOLGA2P11, ZNF347, RP11-455G16.1, ZNF788P, SSBP2, OGA, ASPA, ABAT, PCNX1, FMN1, SREK1, CCDC171,
OXNAD1, SULT1C5P, LECT2, RP11-504P24.3, APOL4, ZNF141, RASEF, NIBAN3, ARHGAP15, ZNF736, GPATCH2L, KANSL1L, LRRN3, FAM151B, RP11-1023L17.1, KCTD18, AC008810.1, AL135745.1, WHAMMP2, RP11-157K17.5, IGFL2, UBN2, ZNF445, TCTN1, NCOA2,
NPIPB9, TLL2, ALPK1, EFHC1, EYS, CEP350, GSTM2, ANKRD20A19P, PARP15, SHOC1, SLC2A5, MYO1F, MINDY2, C2CD3, DLEU1, DOK6, IKZF3, NUDT16L2P, FAR2P2, SYT15, RNPC3, SLC1A3, CYB5R5, SAMD8, UNC13C,
GRK3, PPM1A, MAP3K2, ZMYM6, PEAK1, ZNF774, KCNT2, RBMS1, KDM7A, KIAA0825, CCDC83, HTN1, GTF2IP7, SMCHD1, FTO, ADAM32, ZNF558, ZNF480, NOPCHAP1, SERINC5, TRIM4, RUFY3, ZNF440, SPAG9, LPP
